Gene set: PMC2997002__F3
Species: Homo sapiens
Database: Harmonizome dataset PFOCR Pathway Figure Associations 2023
Description: MAPK signaling pathways generated by GenMAPP (Pathway Figure Optical Character Recognition, )
Study: PMC2997002
Link: https://pfocr.wikipathways.org/figures/PMC2997002__F3.html
Set type: pathway

Genes (22):
BDNF BRAF CASP2 CD14 FAS GCK GNAT2 IKBKG JUND KRAS MAPT NRAS PAK2 PRKCD PRKCE PRKCH RAC2 RAN SET SOS2 SRF TES
